Set: PMC3401231-pone.0041003.s005.xls-MOLT Flag-Tax-1 up-Gene Symbol
Species: Homo sapiens
Database: Enrichr library Rummagene signatures
Study: PMC3401231
Set type: gene sets mined from supplementary tables of open-access papers
Resource: https://rummagene.com/

Labelled up (138):
PAG1, DAAM2, MAP3K8, GATA3, NAMPT, HIP1, CTSB, SYNGR2, RNF19B, NFKBIZ, CD83, PDGFA, CAPN5, SGK1, GAD1, CCDC28B, TMEM120A, RASSF2, INTS6L, PTGER4, VCAM1, SPOCK2, MTFP1, RGS16, SDC4,
MAML2, TIFA, MAP7, OPTN, CSRNP1, TANK, PLAT, BTG2, TRIB1, KLF3, RAB9A, PNRC1, ZFP36L1, MEF2C, TMEM45A, BHLHE40, LHX2, TMEM200A, TRAF4, GGT2P, RXRA, NPL, IL15, ARHGAP31, FLVCR2,
GEM, FILIP1L, CHRNA6, DUSP22, ACSL6, FEZ1, RPL36, TAGLN2, DUSP1, ZBTB46, JUNB, CHST15, VAMP8, CACNA1D, NFKBIA, TGFBR3, ACSL1, ITPR1, BIRC3, GGT3P, SMAD7, IFIT3, SSTR2, RAB27A, DENND4A,
AGPAT3, CFLAR, RORA, TNFSF9, ALCAM, FSCN1, GADD45B, NCOA7, GGTLC3, STX11, EGR1, NAB2, JAK3, CDH1, CYLD, TRAF1, COTL1, BCL3, GGTLC1, DMD, SLC25A44, FAS, EGR3, ADGRG6, PFKL,
LTB, CHST6, NINJ1, GGT1, NFKB2, SORD, INPP1, DHRS3, REL, GGTLC2, PDLIM4, YAP1, COL6A1, RASSF4, TRIP11, TNFAIP3, IL10RA, NEDD4L, TNIP1, JAM2, TIMP3, DUSP10, IER2, PTP4A3, TNFSF4,
STAT2, COL1A1, RELB, ZEB2, NEDD9, PHLDA1, KLHL5, ICAM1, IER3, RUNX2, CHST5, RBMS3, NR4A1
